Set: regulation of t cell mediated cytotoxicity
Species: Homo sapiens
Database: Harmonizome dataset GO Biological Process Annotations 2015
Description: Any process that modulates the frequency, rate, or extent of T cell mediated cytotoxicity. (Gene Ontology, GO_0001914)
Link: http://amigo.geneontology.org/amigo/term/GO:0001914
Set type: biological process

Genes (23):
STX7, IL12B, HLA-G, FADD, P2RX7, HFE, B2M, IL12A, NECTIN2, IL23R, XCL1, PVR, IL7R, IL23A, LILRB1, HLA-E, PPP3CB, PTPRC, AZGP1, MR1, HLA-F, IL12RB1, RIPK3
